Organism: Saccharomyces cerevisiae S288C
Source: Alliance of Genome Resources disease annotations
Evidence codes: IEA electronic annotation

Associated genes (1):
- RPA135 (DNA-directed RNA polymerase I core subunit RPA135): implicated via orthology, IEA based on POLR1B (Hsa)

Disease: Treacher Collins syndrome 4
A Treacher Collins syndrome that is characterized by craniofacial dysmorphisms including downslanting palpebral fissures, malar and mandibular hypoplasia, and microtia and that has material basis in heterozygous mutation in the POLR1B gene on chromosome 2q14.
Identifier: DOID:0080792
Synonyms: POLR1B-RELATED CONDITION; TCS4
Parent terms: is a Treacher Collins syndrome
